Hypercholesterolemia
Homo sapiens, Enrichr library GeDiPNet 2023

Set type: genes associated with a disease
Resource: http://gedipnet.bicnirrh.res.in/

Genes (95):
ABCA1, ABCG5, ABCG8, ALB, ANGPTL3, APOA1, APOA2, APOA4, APOB, APOC3, APOE, APTX, C3P1, CACNA1A, CARM1, CAV1, CAV3, CDC37, CES1, CETP, COG4, COL3A1, CTF1, CYP27A1, CYP7A1,
DEAF1, DGAT1, DYRK1B, EDN1, EPHX2, FARSA, FLII, GHR, GPD1, GPIHBP1, HMGCR, ICAM1, ICAM3, IQSEC2, JAG1, KANK2, LCAT, LDLR, LDLRAP1, LEP, LIPA, LIPC, LMF1, LMNA, LPA,
LPL, LRP6, MEF2A, MIR6886, MTTP, MYLK, NCF1, NOX1, NR4A3, NUP107, OCRL, PCSK9, PDE4A, PHKA2, PHKG2, PIK3R5, PON1, PON2, PPP1R17, PRKCSH, PYGL, RAI1, RAVER1, RSPO1, SAR1B,
SCARB1, SELE, SETX, SLC25A13, SLC7A7, SREBF2, STAP1, TDP1, TTPA, TYK2, VCAM1, VMA12, VMA22, ZNF317, ZNF561, ZNF561-AS1, ZNF562, ZNF563, ZNF823, ZNF846
